Organism: Synechococcus elongatus PCC 7942
Source: iModulonDB, dataset elprecise300
Method: independent component analysis of an RNA expression compendium
Expression variance explained: 0.62%

Member genes:
- Synpcc7942_0059
- Synpcc7942_0138
- Synpcc7942_0291
- Synpcc7942_0494
- Synpcc7942_0540
- Synpcc7942_0551
- Synpcc7942_0631
- Synpcc7942_0705
- Synpcc7942_0784
- Synpcc7942_0875
- Synpcc7942_1061
- Synpcc7942_1063
- Synpcc7942_1174
- Synpcc7942_1254
- Synpcc7942_1288
- Synpcc7942_1339
- Synpcc7942_1361
- Synpcc7942_1544
- Synpcc7942_1545
- Synpcc7942_1546
- Synpcc7942_1656
- Synpcc7942_1658
- Synpcc7942_1663
- Synpcc7942_1707
- Synpcc7942_1849
- Synpcc7942_2016
- Synpcc7942_2126
- Synpcc7942_2140
- Synpcc7942_2142
- Synpcc7942_2205
- Synpcc7942_2245
- Synpcc7942_2301
- Synpcc7942_2405
- Synpcc7942_2585

iModulon: unchar_4 iModulon
Category: uncharacterized
